Organism: Homo sapiens
Source: Enrichr library lncHUB lncRNA Co-Expression
Set type: genes whose expression correlates most with the named gene across public RNA-seq samples
Resource: https://amp.pharm.mssm.edu/lnchub/

Genes (100):
- ACAT1 (acetyl-CoA acetyltransferase 1)
- RGN (regucalcin)
- TTPA (alpha tocopherol transfer protein)
- CRADD (CARD and death domain containing adaptor protein)
- HACL1 (2-hydroxyacyl-CoA lyase 1)
- LYPLAL1 (lysophospholipase like 1)
- PROC (protein C, inactivator of coagulation factors Va and VIIIa)
- ABCC2 (ATP binding cassette subfamily C member 2)
- UPB1 (beta-ureidopropionase 1)
- MCEE (methylmalonyl-CoA epimerase)
- GJB1 (gap junction protein beta 1)
- BPHL (biphenyl hydrolase like)
- TACO1 (translational activator of cytochrome c oxidase I)
- SLC9B1 (solute carrier family 9 member B1)
- SLC2A2 (solute carrier family 2 member 2)
- MRPL46 (mitochondrial ribosomal protein L46)
- FMO4 (flavin containing dimethylaniline monoxygenase 4)
- ASGR1 (asialoglycoprotein receptor 1)
- ADI1 (acireductone dioxygenase 1)
- AOX1 (aldehyde oxidase 1)
- HYAL1 (hyaluronidase 1)
- NUDT7 (nudix hydrolase 7)
- PEX19 (peroxisomal biogenesis factor 19)
- DECR1 (2,4-dienoyl-CoA reductase 1)
- HSD17B8 (hydroxysteroid 17-beta dehydrogenase 8)
- MPC2 (mitochondrial pyruvate carrier 2)
- SATL1 (spermidine/spermine N1-acetyl transferase like 1)
- PCCB (propionyl-CoA carboxylase subunit beta)
- AGMO (alkylglycerol monooxygenase)
- KLF15 (KLF transcription factor 15)
- HJV (hemojuvelin BMP co-receptor)
- SLC25A30 (solute carrier family 25 member 30)
- APOC4 (apolipoprotein C4)
- MOCS2 (molybdenum cofactor synthesis 2)
- COQ5 (coenzyme Q5, methyltransferase)
- NDUFS4 (NADH:ubiquinone oxidoreductase subunit S4)
- CPN2 (carboxypeptidase N subunit 2)
- IMMP2L (inner mitochondrial membrane peptidase subunit 2)
- TATDN3 (TatD DNase domain containing 3)
- NUDT6 (nudix hydrolase 6)
- FH (fumarate hydratase)
- MMUT (methylmalonyl-CoA mutase)
- HADHB (hydroxyacyl-CoA dehydrogenase trifunctional multienzyme complex subunit beta)
- TMEM192 (transmembrane protein 192)
- PEX12 (peroxisomal biogenesis factor 12)
- TFB2M (transcription factor B2, mitochondrial)
- HSDL2 (hydroxysteroid dehydrogenase like 2)
- CPT2 (carnitine palmitoyltransferase 2)
- MASP2 (MBL associated serine protease 2)
- AQP9 (aquaporin 9)
- ALDH1L1 (aldehyde dehydrogenase 1 family member L1)
- NDUFS2 (NADH:ubiquinone oxidoreductase core subunit S2)
- SERPINC1 (serpin family C member 1)
- SDHC (succinate dehydrogenase complex subunit C)
- CRYL1 (crystallin lambda 1)
- PKLR (pyruvate kinase L/R)
- MRPS28 (mitochondrial ribosomal protein S28)
- CPB2 (carboxypeptidase B2)
- ADH6 (alcohol dehydrogenase 6 (class V))
- GRHPR (glyoxylate and hydroxypyruvate reductase)
- ADHFE1 (alcohol dehydrogenase iron containing 1)
- ACOT1 (acyl-CoA thioesterase 1)
- LDHD (lactate dehydrogenase D)
- SAR1B (secretion associated Ras related GTPase 1B)
- ALDH4A1 (aldehyde dehydrogenase 4 family member A1)
- BTD (biotinidase)
- SERPIND1 (serpin family D member 1)
- ACADM (acyl-CoA dehydrogenase medium chain)
- ECI2 (enoyl-CoA delta isomerase 2)
- SLC30A10 (solute carrier family 30 member 10)
- ALAD (aminolevulinate dehydratase)
- FAM8A1 (family with sequence similarity 8 member A1)
- KNG1 (kininogen 1)
- UGT1A4 (UDP glucuronosyltransferase family 1 member A4)
- CFHR2 (complement factor H related 2)
- PLA2G12B (phospholipase A2 group XIIB)
- PHYH (phytanoyl-CoA 2-hydroxylase)
- MIP (major intrinsic protein of lens fiber)
- ITIH1 (inter-alpha-trypsin inhibitor heavy chain 1)
- AQP11 (aquaporin 11)
- OSGIN1 (oxidative stress induced growth inhibitor 1)
- HIBADH (3-hydroxyisobutyrate dehydrogenase)
- EHHADH (enoyl-CoA hydratase and 3-hydroxyacyl CoA dehydrogenase)
- ANGPTL3 (angiopoietin like 3)
- ACOT2 (acyl-CoA thioesterase 2)
- HAGH (hydroxyacylglutathione hydrolase)
- PAH (phenylalanine hydroxylase)
- CFHR1 (complement factor H related 1)
- EPHX1 (epoxide hydrolase 1)
- TEX56P (testis expressed 56, pseudogene)
- NADK2 (NAD kinase 2, mitochondrial)
- CLYBL (citramalyl-CoA lyase)
- FMO5 (flavin containing dimethylaniline monoxygenase 5)
- C4BPB (complement component 4 binding protein beta)
- PECR (peroxisomal trans-2-enoyl-CoA reductase)
- AADAC (arylacetamide deacetylase)
- NDUFAF1 (NADH:ubiquinone oxidoreductase complex assembly factor 1)
- HGD (homogentisate 1,2-dioxygenase)
- ETFA (electron transfer flavoprotein subunit alpha)
- MTARC2 (mitochondrial amidoxime reducing component 2)

Gene list: LYPLAL1-DT
